NFYA (nuclear transcription factor Y subunit alpha)
Homo sapiens, ChEA3 tissue library, osteoblast

Content: genes co-expressed with the factor in samples of this tissue

Co-expressed genes (299):
E2F3, CBL, MED14, POFUT1, ZBED4, YWHAG, ARCN1, ANKRD52, TFCP2, RRBP1, GNB1, ACTR2, HSPA5, YME1L1, AADAT, KMT5A, UBE3C, PAK2, NUS1, CCDC47, CCNJ, FAM168B, MED1, SELENOI, FBXO45,
FKBP14, MPHOSPH10, SSR1, USP7, ZNF146, TPM4, C8orf48, OSBPL11, KLF6, CHMP7, MTF1, MTPN, EIF4G1, SEC24D, ZFP69B, CAMSAP1, HYOU1, SLAIN2, SLC7A1, ALKBH8, MORC2, GAREM2, KPNA3, ACTR3, EIF4G2,
ARPC5, CAP1, TSLIG3A, BCL9, TXNDC5, RPN2, KDELR2, IWS1, AGK, NECTIN1, HOMER1, QSOX2, GPATCH11, CKAP4, GPAT4, TAGLN, MBTPS2, KIF1B, ITGA5, SRPRA, SLC39A7, KCTD15, STT3A, GRSF1, AMMECR1L,
GOLT1B, TAF5L, MOB1B, SEC61A1, H1-9P, HNRNPCP1, RINT1, OCRL, YARS1, SLC25A15, WSB2, NAV1, SACS, MSANTD3-TMEFF1, PDCD11, ELOVL1, DDX21, JRKL, SOX11, CREB3L1, USP14, CCIN, FUBP3, STK39, CTCF,
BICD2, DPY19L1, SLC35B4, TNPO3, UBE2G1, MAGED1, AC112497.1, ARHGAP42, TUBB3, UBQLN2, ZNF569, TDG, MICAL2, GALNT2, CUL1, PRPS1P2, RIOX2, MINAR1, WDR1, WNK3, GSPT2, YWHAH, FAR1, FOXJ2, CDH2,
ARPC2, AMMECR1, SMG7, OSBPL6, PURB, QSER1, ASAH2, MTMR2, SRPRB, FCF1P2, CEP170, ACTN1, IREB2, AC108463.2, LRP12, UBP1, PPP3R1, RNF216P1, ZMPSTE24, KIAA1549L, TPM1, WDR82, AC006987.4, PIGW, GNPNAT1,
TUBB2A, FGFRL1, MSN, GUF1, KIF21A, CALM1, SMAP2, FAM171A1, NLN, PVR, MTMR9, GOLIM4, REP15, POP1, CDYL2, NRBP1, DOP1B, ZNF30, ZNF92, CCNY, HIPK1, KIF5B, LEPROTL1, PTP4A1, NAA25,
TEX261, DNM1L, STC2, DGCR8, RNF4, C11orf24, CTC-359D24.3, PPRC1, SEC24B, CALU, CEP41, XPO6, HNRNPR, MGAT2, YY2, ISY1-RAB43, PREP, SMIM13, SRSF9P1, LRRFIP1P1, CAPN2, U47924.6, WIZ, NPTN, PPP1R8,
TLN1, RRN3, AC008522.1, CHSY1, DROSHA, PCGF3, CMPK1, BZW1P2, VKORC1L1, VANGL1, SLC38A12, TOMM20, GLYAT, CDR2L, ELOVL4, KLHDC10, OXSR1, CTC-459F4.6, GNL3LP1, RAB6A, HSP90B1, HSPA13, BX842568.2, BEND3, PROSER1,
AL022067.1, C5orf24, ZNF469, BCLAF1, CUZD1, OGFOD1, ELAC1, SELENOS, LOC102724594, PDPK1, GANAB, ULBP2, PODXL2, OPCML, PICALM, RPSAP70, CCNE1, PUS7, ZNF697, ADAM12, PIGM, SMURF2, POLR3D, WDR88, RSU1,
UBQLN1, TMEM181, POLR3B, ELMOD2, PUM3, OSTF1, WDFY1, PJA1, TTC4, NUDT10, IPPK, PPP2R2A, ICMT, LSM11, RP4-756H11.5, CHST10, TOMM70, BMS1, RNF111, SYNCRIP, NAA15, ARFGAP3, OSBP, PDIA3, FICD,
MIEF1, MLLT11, UBE2K, TRAM1L1, YWHAZ, VAX2, SLC35A2, SLC16A9, EPRS1, CDK15, RP11-490K7.4, PBRM1, SPRYD3, FERMT1, BCAR3, LRRFIP1, TOP2B, ARID1A, PCYT1A, JADE3, ADNP, CFAP184, SLC25A1P5, EVL
